DrugBank Drug Targets
Organism: Homo sapiens
Source: Harmonizome
Sets of proteins targeted by drugs by manual literature curation

AT9283: AURKA, AURKB
8,9-Dichloro-2,3,4,5-Tetrahydro-1h-Benzo[C]Azepine: PNMT
Indolylpropionic Acid: PLA2G2E
Estropipate: ALB, ESR1, ESR2, SHBG, SLC22A1
MT-Immucillin-H: PNP
Aluminium: ATP1A1, TF
  A boron group element atom that has formula Al. (Chemical Entities of Biological Interest Ontology, CHEBI_28984)
4-HYDROXY-N'-(4-ISOPROPYLBENZYL)BENZOHYDRAZIDE: ESRRG, NRIP1
MPI-674: CYP19A1
Oxypurinol: XDH
Diphenoxylate: OPRD1, OPRM1
  A piperidinecarboxylate ester that is the ethyl ester of difenoxin. (Chemical Entities of Biological Interest Ontology, CHEBI_4639)
Omapatrilat: ACE, MME
Indacaterol: ADRB2, UGT1A1
[5-(5-nitro-2-furyl)-1,3,4-oxadiazol-2-yl]thio}acetic acid: AKR1B1
  A 1,3,4-oxadiazole that has formula C8H5N3O6S. (Chemical Entities of Biological Interest Ontology, CHEBI_43741)
3,5-dibromobiphenyl-4-ol: TTR
Balanol Analog 2: PRKACA
Remoxipride: CYP2D6, DRD2, DRD3, DRD4, HTR2A, SIGMAR1
Phenmetrazine: SLC6A2, SLC6A3
Glipizide: ABCC8, PPARG
Imexon: RRM1, RRM2
Omalizumab: FCER1A, MS4A2
SC12267: DHODH
Epratuzumab: CD22
Chlorhexidine: HNMT
  A bisbiguanide compound with a structure consisting of two (p-chlorophenyl)guanide units linked by a hexamethylene bridge. (Chemical Entities of Biological Interest Ontology, CHEBI_3614)
Thiabendazole: CYP1A1
  A member of the class of benzimidazoles carrying a 1,3-thiazol-4-yl substituent at position 2. A mainly post-harvest fungicide used to control a wide range of diseases including Aspergillus, Botrytis, Cladosporium and Fusarium. (Chemical Entities of Biological Interest Ontology, CHEBI_45979)
Levetiracetam: ABCC2, CACNA1B, SV2A
Carbenicillin: PLA2G4A, SLC22A6
TAK-390MR: ATP4A
Tetradecane: LSS
  A straight chain alkane consisting of 14 carbon atoms. (Chemical Entities of Biological Interest Ontology, CHEBI_41253)
Amifostine: ALPL, ALPG, ENPP1
  An organic thiophosphate that is the S-phospho derivative of 2-[(3-aminopropyl)amino]ethanethiol. A prodrug for the free thiol, WR-1065, which is used as a cytoprotectant in cancer chemotherapy and radiotherapy. (Chemical Entities of Biological Interest Ontology, CHEBI_2636)
TP-508: FGF4
